Organism: Homo sapiens
Source: ChEA3, ARCHS4 co-expression library
Content: the 300 genes whose expression follows the factor's most closely across public RNA-seq samples

Co-expressed genes (300):
TRPC1 APPL2 TUBA1A GALC SCAMP1 ZNF559 NREP ACSS1 MLLT11 TTC3 TUBB2B MAP1B SOX11 ELAC1 MAP2 STMN1 FTH1P6 CRMP1 FZD3 DCC DPYSL5 TUBB3 WSB1 TAGLN3 FNBP1L
MAP6 GSTA4 INA NOVA1 ZFHX4 RUFY3 ST8SIA2 ZC2HC1A MAGED4B ELAVL4 UBE2E3 OFD1P12Y TMSB15A ATAT1 STMN2 TIA1 ZNF512 MARCKS CLASP2 GNG2 ABI2 CEP170 MAPK10 SANBR KIAA0408
TMSB15B STMN4 NCAM1 TCEAL7 RBFOX2 NBEA ADNP CDH2 CSRNP3 DPYSL4 DPYSL2 MSANTD3-TMEFF1 ZNF518A TRIM36 ZNF738 MARCHF6 MRPL45P1 CTNNA2 TRIM2 SOX4 ZNF254 PHF21B TMEM169 TCAF1 GNG3
KIDINS220 GDAP1L1 POU3F3 OR2C3 FOXG1 GAP43 ACVR2A BAZ2B GPC2 FXYD6 ISLR2 ADRM1 PRELID1 ZNF300 PFN1 TMEM35A MAGED1 RTN1 PIK3R3 MYEF2 CXADR KIF5C PGAP1 WNK3 PAK3
ZKSCAN7 MAPK8 PNMA8A PFN2 PCDHB2 NUDT3 XKR4 TP53BP1 HSDL1 ZNF608 ZNF292 EIF5A BEX4 CBX5 DRAXIN UCHL1 LCOR CCDC90B LRRC49 DAAM1 HDAC2 NBPF1 BLCAP PAK5 ZKSCAN1
MORN4 KIF21A TUT4 CCDC184 SCN3A ZNF532 MAGED4 KIFAP3 TAOK1 DDAH2 ZIC4 RER1 ANKRD36 ASXL3 L3MBTL1 ZNF737 JPT1 ZNF322 NBPF5P ELAVL2 AKAP9 RCN2 SNRPB CCDC112 TENM4
KHDRBS2 MPPED2 TULP4 STOX2 PGM2L1 KIAA1958 GDAP1 MORF4L1 BICD1 DCX KIF3A SCHIP1 DACH1 MACROH2A2 FEZ1 IFT81 OAZ1 PTPRD STRIP1 ZNF521 BMS1P2 EIF4G1 SLC17A6 DUXAP8 AUTS2
FAM229B UBE2Q2P2 BRD3OS ARHGEF9 FAXC IPO5P1 JAKMIP2 SSBP2 SYT11 PHIP PCBP4 PKIA ADGRL3 BMS1P7 LMAN2 CELF5 CNTNAP2 FAM13C RUFY2 ANK2 ADD2 PPIF WDR1 MYT1L DNAJC18
NKAIN1 SEPTIN3 SLC4A8 NDN CXXC4 POU3F2 SZRD1 TNKS CIBAR1 RBM5 ATCAY KLHL7 ZNF891 GUSBP2 ZNF286B ANKRD46 FSD1L MATCAP1 DEFB109D ZNF708 KDM5B CLUH BEX1 TCF12 LINC00674
SLC35F1 SURF4 RUNX1T1 AKAP6 IL17RD PDZK1P1 VN1R76P IFT38 R3HDM2 DEFB109B TMED9 GPR79P PLCE1P1 LUC7L3 ZNF177 AK2 REEP1 MAGI2 TAGLN2 WASF3 ZNF117 IRAK1 OR5BK1P ZNF536 ZFP30
FUT9 PPIB PCNX4 SRGAP3 NKTR AURKAIP1 ZNF286A ZNF91 ZNF197 MYO16 UBE3A CHD9 LUC7L RNFT2 ENO2 CCDC88A SERF2 TUBB2A CASP8AP2 LRRC59 GPR137C PPFIA2 CCNI GPM6A LHX5
NEXMIF TPM3 DZIP3 CADM1 CNIH2 SDF4 ZDHHC15 CREB1 EPHA4 GTF2IP1 RO60 ZSCAN18 ANXA11 U2AF2 C1QBP CACNB3 VARS1 ARPC1B MAGEL2 FAM227A ROBO1 MKRN3 ZNF260 KLHL35 DYNC2I1

Transcription factor: ZFP90 (ZFP90 zinc finger protein)
